# phosphatase activity

Organism: Candida dubliniensis CD36
Source: Gene Ontology annotations
Aspect: molecular function
Evidence codes: IEA electronic annotation

Catalysis of the hydrolysis of a phosphoric monoester, releasing a phosphate.

Genes annotated directly: enables, IEA (18):
CD36_64060, PHO114, SAC1, CD36_51770, CD36_08280, CD36_80530, INP51, PHO8, PPZ1, PHO113, CD36_22490, CD36_83840, CD36_40750, SIW14, PHO112, CD36_21420, FBP1, CD36_23380

Further genes annotated to more specific terms (22):
LTP1 MIH1 CD36_50730 CD36_40630 PHO100 HAL22 HAL21 PPS1 CD36_16690 PHO2 CD36_87370 CNA1 PPH21 PTP2 CDC14 SIT4 CD36_52040 CD36_04390 PTP3 TEP1 SAL6 YVH1

Identifier: GO:0016791
Synonyms: phosphoric monoester hydrolase activity
Parent terms: is a phosphoric ester hydrolase activity
Child terms with annotated genes: acid phosphatase activity (1); phosphoprotein phosphatase activity (16); nucleotidase activity (3); thiamine phosphate phosphatase activity (2); acireductone synthase activity (1); inositol phosphate phosphatase activity (4); phosphatidylinositol phosphate phosphatase activity (1)
